# regulation of cell division (GO:0051302)

Organism: Caenorhabditis elegans
Source: WormEnrichr library GO Biological Process AutoRIF
Set type: genes linked to the term through PubMed papers that mention both

Genes (67):
- act-2 (Actin-2)
- air-2 (Aurora/IPL1-related protein kinase 2)
- brc-1 (Breast cancer type 1 susceptibility protein homolog;RING-type E3 ubiquitin transferase BRCA1)
- cdk-1 (Cyclin-dependent kinase 1)
- ced-3 (Cell death protein 3 subunit p17)
- col-178 (Nematode cuticle collagen N-terminal domain-containing protein)
- cpsf-4 (Cleavage and polyadenylation specificity factor subunit 4)
- csnk-1 (Casein kinase I gamma)
- cul-2 (Cullin-2)
- daf-16 (Forkhead box protein O)
- daf-2 (Insulin-like receptor subunit beta;Protein kinase domain-containing protein;receptor protein-tyrosine kinase)
- din-1 (Daf-12-interacting protein 1)
- dpy-28 (Condensin complex subunit 1)
- efa-6 (Exchange factor for Arf-6)
- egl-1 (Programmed cell death activator egl-1)
- elt-2 (Transcription factor elt-2)
- end-1 (GATA-type domain-containing protein)
- end-3 (GATA-type domain-containing protein)
- fipp-1 (Pre-mRNA polyadenylation factor Fip1 domain-containing protein)
- gld-1 (Female germline-specific tumor suppressor gld-1)
- gld-2 (Poly(A) RNA polymerase gld-2;polynucleotide adenylyltransferase)
- gpr-1 (G-protein regulator 1)
- gst-10 (Glutathione S-transferase P 10;glutathione transferase)
- gst-4 (Glutathione S-transferase 4)
- ham-1 (Stork-head box protein ham-1)
- hda-6 (Histone deacetylase 6;UBP-type domain-containing protein;histone deacetylase)
- him-6 (RecQ-like DNA helicase blm-1)
- htp-3 (HORMA domain-containing protein)
- idhg-1 (Isocitrate dehydrogenase)
- ikke-1 (Inhibitor of nuclear factor kappa-B kinase epsilon subunit homolog 1)
- lab-1 (Long arms of the bivalent protein 1)
- let-23 (Receptor tyrosine-protein kinase let-23;receptor protein-tyrosine kinase)
- let-99 (Protein let-99)
- lgg-1 (Protein lgg-1)
- lig-4 (DNA ligase IV)
- lin-22 (Helix-loop-helix protein lin-22)
- lin-41 (Protein lin-41)
- lrr-1 (PIF1/LRR1 pleckstrin homology domain-containing protein)
- meg-1 (Protein meg-1)
- mes-1 (Protein mes-1)
- mex-5 (Zinc finger protein mex-5)
- ndk-1 (Nucleoside diphosphate kinase)
- nhr-49 (NR LBD domain-containing protein;Nuclear hormone receptor family member nhr-49)
- nhr-86 (Nuclear hormone receptor family member nhr-86)
- nlp-20 (Neuropeptide-Like Protein)
- nud-2 (Protein nud-2)
- octr-1 (G-protein coupled receptors family 1 profile domain-containing protein)
- oma-1 (CCCH-type zinc finger protein oma-1)
- oma-2 (CCCH-type zinc finger protein oma-2)
- pie-1 (Pharynx and intestine in excess protein 1)
- pos-1 (RNA-binding protein pos-1)
- ptl-1 (Microtubule-associated protein)
- ptrn-1 (Patronin (microtubule-binding protein) homolog)
- skn-1 (BZIP domain-containing protein;Protein skinhead-1)
- smo-1 (Small ubiquitin-related modifier)
- spn-4 (RRM domain-containing protein)
- spp-9 (Saposin B-type domain-containing protein)
- ubxn-3 (UBX domain-containing protein 3)
- ufd-1 (Ubiquitin fusion degradation protein 1 homolog)
- ulp-1 (Sentrin-specific protease)
- unc-104 (Kinesin-like protein unc-104)
- unc-3 (Transcription factor unc-3)
- unc-30 (Homeobox domain-containing protein;Homeobox protein unc-30)
- unc-55 (Nuclear hormone receptor unc-55)
- wapl-1 (WAPL domain-containing protein;Wings apart-like protein homolog 1)
- wee-1.3 (Membrane-associated tyrosine- and threonine-specific cdc2-inhibitory kinase wee-1.3)
- xpf-1 (DNA repair endonuclease XPF)
